osteosarcoma
Danio rerio, Alliance of Genome Resources disease annotations

A bone sarcoma that is located in bone that has material basis in cells of mesenchymal origin. It usually involves bones and less frequently extraosseous sites. It often involves the long bones (particularly distal femur, proximal tibia, and proximal humerus).

Identifier: DOID:3347
Synonyms: OSRC; OSTEOBLASTIC OSTEOSARCOMA; osteogenic sarcoma; osteogenic sarcomas; osteoid sarcoma; osteosarcomas
Parent terms: is a bone sarcoma; is a Bone Tissue Neoplasms
Child terms with annotated genes: localized osteosarcoma (1); bone osteosarcoma (2)
Evidence codes: IEA electronic annotation

Associated genes (31):
- rb1 (retinoblastoma 1): implicated via orthology, IEA based on RB1 (Hsa)
- cxcr4a (C-X-C motif chemokine receptor 4a): implicated via orthology, IEA based on CXCR4 (Hsa)
- msh2 (mutS homolog 2 (E. coli)): marker via orthology, IEA based on MSH2 (Hsa)
- ezh2 (enhancer of zeste 2 polycomb repressive complex 2 subunit): implicated via orthology, IEA based on EZH2 (Hsa)
- egr1 (early growth response 1): marker via orthology, IEA based on EGR1 (Hsa)
- ptprb (protein tyrosine phosphatase receptor type b): marker via orthology, IEA based on PTPRB (Hsa)
- alpi.1 (alkaline phosphatase, intestinal, tandem duplicate 1): implicated via orthology, IEA based on PHO8 (Sce)
- hsd17b10 (hydroxysteroid 17-beta dehydrogenase 10): marker via orthology, IEA based on HSD17B10 (Hsa)
- tp53 (tumor protein p53): implicated via orthology, IEA based on TP53 (Hsa), Tp53 (Rno), Trp53 (Mmu)
- cited2 (Cbp/p300 interacting transactivator with ED-rich tail 2): implicated via orthology, IEA based on Cited2 (Rno)
- msh6 (mutS homolog 6 (E. coli)): marker via orthology, IEA based on MSH6 (Hsa)
- efemp2b (EGF-like fibulin extracellular matrix protein 2b): implicated via orthology, IEA based on EFEMP2 (Hsa)
- cbl (Cbl proto-oncogene): marker via orthology, IEA based on CBL (Hsa)
- serpinf1 (serpin peptidase inhibitor, clade F (alpha-2 antiplasmin, pigment epithelium derived factor), member 1): implicated via orthology, IEA based on SERPINF1 (Hsa)
- brca2 (BRCA2 DNA repair associated): implicated via orthology, IEA based on Brca2 (Rno)
- alp3 (alkaline phosphatase 3): implicated via orthology, IEA based on PHO8 (Sce)
- ercc1 (ERCC excision repair 1, endonuclease non-catalytic subunit): implicated via orthology, IEA based on ERCC1 (Hsa)
- ptprbl (protein tyrosine phosphatase receptor type B, like): marker via orthology, IEA based on PTPRB (Hsa)
- efemp2a (EGF-like fibulin extracellular matrix protein 2a): implicated via orthology, IEA based on EFEMP2 (Hsa)
- alpi.2 (alkaline phosphatase, intestinal, tandem duplicate 2): implicated via orthology, IEA based on PHO8 (Sce)
- gstm.2 (glutathione S-transferase mu tandem duplicate 2): implicated via orthology, IEA based on GSTM3 (Hsa)
- cxcr4b (C-X-C motif chemokine receptor 4b): implicated via orthology, IEA based on CXCR4 (Hsa)
- gstm.1 (glutathione S-transferase mu, tandem duplicate 1): implicated via orthology, IEA based on GSTM3 (Hsa)
- pth1b (parathyroid hormone 1b): implicated via orthology, IEA based on PTH (Hsa)
- lzic (leucine zipper and CTNNBIP1 domain containing): marker via orthology, IEA based on Lzic (Rno)
- mthfr (methylenetetrahydrofolate reductase (NAD(P)H)): implicated via orthology, IEA based on MTHFR (Hsa)
- cdc5l (cell division cycle 5 like): implicated via orthology, IEA based on CDC5L (Hsa)
- ddr1 (discoidin domain receptor tyrosine kinase 1): implicated via orthology, IEA based on DDR1 (Hsa) | marker via orthology, IEA based on DDR1 (Hsa)
- chek2 (checkpoint kinase 2): implicated via orthology, IEA based on CHEK2 (Hsa)
- e2f1 (E2F transcription factor 1): implicated via orthology, IEA based on E2F1 (Hsa) | marker via orthology, IEA based on E2F1 (Hsa)
- pth1a (parathyroid hormone 1a): implicated via orthology, IEA based on PTH (Hsa)

Further genes annotated to more specific terms (1):
ccng1
